Set: positive regulation of cell cycle process (GO:0090068)
Species: Caenorhabditis elegans
Database: WormEnrichr library GO Biological Process 2018
Set type: genes annotated to a Gene Ontology biological process

Genes (22):
- zwl-1 (Protein zwilch homolog)
- syx-4 (Putative syntaxin-4)
- nos-3 (Nanos-type domain-containing protein)
- gen-1 (GEN1 Holliday junction resolvase homolog)
- cdk-1 (Cyclin-dependent kinase 1)
- oma-2 (CCCH-type zinc finger protein oma-2)
- dbl-1 (Protein dbl-1)
- cdk-4 (Cyclin-dependent kinase 4 homolog)
- crn-1 (Flap endonuclease 1)
- nhr-67 (Nuclear hormone receptor family member nhr-67)
- brc-1 (Breast cancer type 1 susceptibility protein homolog;RING-type E3 ubiquitin transferase BRCA1)
- gld-3 (Defective in germ line development protein 3)
- rab-11.1 (Ras-related protein rab-11.1)
- knl-3 (Kinetochore NuLl)
- cyd-1 (G1/S-specific cyclin-D)
- xpg-1 (XPG (Xeroderma Pigmentosum group G) DNA repair gene homolog)
- spdl-1 (Spindly-like protein spdl-1)
- prg-1 (Piwi-like protein 1)
- fem-3 (Sex-determination protein fem-3)
- zyg-1 (putative serine/threonine-protein kinase zyg-1)
- rod-1 (Kinetochore-associated protein rod-1)
- oma-1 (CCCH-type zinc finger protein oma-1)
